Organism: Homo sapiens
Source: Harmonizome dataset HMDB Metabolites of Enzymes
Set type: metabolite
Association: protein-metabolite associations by manual literature curation
Measurement: association by literature curation

Genes (34):
APOA5, APOB, APOE, LIPG, MOGAT2, APOA4, MOGAT1, APOC3, CEL, LIPC, CPT1B, LIPF, SLC27A1, CD36, CES1, APOA1, DGAT2, PLB1, LPL, CPT2, CETP, MOGAT3, PNLIPRP1, DGAT1, MGLL,
PNPLA3, LIPE, PNPLA4, PNLIP, CPT1A, LIPA, P4HB, PNLIPRP2, MTTP

Set: TG(18:2(9Z,12Z)/18:1(9Z)/20:3n6)
Link: http://www.hmdb.ca/metabolites/HMDB52549
